Compound: DIDS
Species: Homo sapiens
Database: DGIdb

Targets (5):
- CLCN7 (Cl-/H+ antiporter 7): blocker; GuideToPharmacology
- CLCNKA (chloride voltage-gated channel Ka): blocker; GuideToPharmacology
- CLCNKB (chloride voltage-gated channel Kb): blocker; GuideToPharmacology
- ANO1 (anoctamin 1): blocker; GuideToPharmacology
- CLCN6 (Cl-/H+ antiporter 6): blocker; GuideToPharmacology
